# RAG2 (recombination activating 2) (part 6 of 6)

Organism: Homo sapiens
Source: GTRD 20.06
Method: at least one ChIP-seq meta-cluster of the factor in the promoter, -1000 to +100 bp from the transcription start site

Bound genes, continued:
SNX25P1, SNX27, SNX29, SNX3, SNX30, SNX30-DT, SNX32, SNX33, SNX4, SNX5, SNX6, SNX8, SNX9, SOAT1, SOAT2, SOBP, SOCS1, SOCS2, SOCS2-AS1, SOCS3, SOCS3-DT, SOCS4, SOCS5, SOCS7, SOD1,
SOD2, SON, SORBS1, SORBS3, SORD, SORL1, SORT1, SOS1, SOS2, SOWAHA, SOWAHB, SOWAHC, SOX1, SOX12, SOX2-OT, SOX30, SOX6, SOX8, SP1, SP100, SP110, SP140L, SP2, SP3, SP4,
SP7, SPA17, SPACA5, SPACA6, SPACA9, SPAG1, SPAG16, SPAG4, SPAG5, SPAG6, SPAG7, SPAG8, SPAG9, SPART, SPART-AS1, SPAST, SPATA1, SPATA13, SPATA17, SPATA2, SPATA20, SPATA24, SPATA2L, SPATA32, SPATA33,
SPATA4, SPATA41, SPATA6, SPATA6L, SPATA7, SPATC1L, SPATS2, SPC24, SPC25, SPCS1, SPCS2, SPCS3, SPCS3-AS1, SPDL1, SPDYA, SPECC1, SPECC1-DT, SPECC1L, SPECC1L-ADORA2A, SPEF2, SPEG, SPEN, SPEN-AS1, SPESP1, SPG11,
SPG21, SPHK1, SPHK2, SPICE1, SPIDR, SPIN1, SPIN2B, SPINK2, SPINK9, SPINT1-AS1, SPINT2, SPIRE1, SPIRE2, SPMAP2L, SPMIP4, SPMIP8, SPN, SPNS1, SPNS2, SPNS3, SPOCD1, SPOCK1, SPOCK2, SPOCK3, SPON1,
SPON2, SPOP, SPOPL, SPOUT1, SPPL2A, SPPL2B, SPPL3, SPR, SPRED1, SPRED2, SPRING1, SPRTN, SPRY1, SPRY2, SPRY4, SPRYD3, SPRYD4, SPRYD7, SPSB1, SPSB3, SPSB4, SPTAN1, SPTB, SPTBN1, SPTBN4,
SPTLC1, SPTLC2, SPTLC3, SPTSSA, SPTY2D1, SPX, SQLE, SQLE-DT, SQOR, SQSTM1, SRA1, SRBD1, SRC, SRCAP, SRCAP-AS1, SRCIN1, SRD5A1, SRD5A3, SRD5A3-AS1, SREBF2, SREK1, SREK1IP1, SRF, SRFBP1, SRGAP1,
SRGAP2, SRGAP2C, SRGAP3, SRGN, SRI, SRM, SRP14, SRP14-DT, SRP19, SRP54, SRP68, SRP72, SRP9, SRPK1, SRPK2, SRPRA, SRPRB, SRR, SRRD, SRRM1, SRRM2, SRRM2-AS1, SRRM3, SRRM5, SRRT,
SRSF1, SRSF10, SRSF11, SRSF2, SRSF3, SRSF4, SRSF5, SRSF6, SRSF7, SRSF8, SRSF9, SRXN1, SS18, SS18L1, SS18L2, SSB, SSBP1, SSBP2, SSBP3, SSBP4, SSC4D, SSH1, SSH2, SSH3, SSNA1,
SSPN, SSR1, SSR2, SSR3, SSR4, SSR4P1, SSRP1, SSTR3, SSU72, SSU72-AS1, SSX2IP, ST13, ST20, ST20-MTHFS, ST3GAL1, ST3GAL2, ST3GAL3, ST3GAL4, ST3GAL5, ST3GAL6, ST6GAL1, ST6GALNAC4, ST6GALNAC6, ST7-OT4, ST7L,
ST8SIA1, ST8SIA4, ST8SIA6, STAC, STAG1, STAG1-DT, STAG2, STAG3, STAG3L3, STAG3L4, STAG3L5P, STAM, STAM-DT, STAM2, STAMBP, STAP1, STAP2, STARD10, STARD3, STARD3NL, STARD4, STARD5, STARD6, STARD7, STARD9,
STAT1, STAT2, STAT3, STAT4-AS1, STAT5A, STAT5B, STAT6, STAU1, STAU2, STEAP1, STEEP1, STIL, STIM1, STIM1-AS1, STIM2, STIM2-AS1, STIMATE, STIMATE-MUSTN1, STING1, STIP1, STK10, STK11, STK11IP, STK16, STK17A,
STK17B, STK24, STK25, STK26, STK3, STK32B, STK32C, STK33, STK35, STK36, STK38, STK38L, STK4, STK4-DT, STK40, STKLD1, STMN1, STMN3, STMP1, STN1, STOM, STOML1, STOML2, STON1, STON1-GTF2A1L,
STON2, STOX1, STPG1, STPG2, STRADA, STRADB, STRAP, STRBP, STRIP1, STRIP2, STRN, STRN3, STRN4, STT3A, STT3A-AS1, STT3B, STUB1, STUB1-DT, STX10, STX11, STX12, STX16, STX16-NPEPL1, STX17, STX18,
STX18-AS1, STX1A, STX1B, STX3, STX4, STX5, STX5-DT, STX6, STX7, STX8, STXBP1, STXBP2, STXBP3, STXBP4, STXBP5, STXBP5-AS1, STXBP5L, STYX, STYXL1, SUB1, SUCLA2, SUCLA2-AS1, SUCLG1, SUCLG2, SUCLG2-DT,
SUCO, SUDS3, SUFU, SUGCT, SUGP1, SUGP2, SUGT1, SUGT1-DT, SUGT1P1, SUGT1P3, SUGT1P4-STRA6LP, SUGT1P4-STRA6LP-CCDC180, SULT1A1, SULT6B1, SUMF2, SUMO1, SUMO2, SUMO3, SUN1, SUN2, SUPT16H, SUPT20H, SUPT3H, SUPT4H1, SUPT5H,
SUPT6H, SUPT7L, SUPV3L1, SURF1, SURF2, SURF4, SUSD1, SUSD3, SUSD4, SUSD6, SUV39H1, SUV39H2, SUZ12, SV2A, SV2B, SVBP, SVIL, SVIL-AS1, SVIP, SVOP, SVOPL, SWAP70, SWI5, SWSAP1, SWT1,
SYAP1, SYBU, SYCE1L, SYCE2, SYCE3, SYCP2, SYDE2, SYF2, SYK, SYMPK, SYN1, SYNCRIP, SYNDIG1L, SYNE1, SYNE2, SYNE3-AS1, SYNE4, SYNGAP1, SYNGR1, SYNGR2, SYNGR3, SYNGR4, SYNJ1, SYNJ2, SYNJ2BP,
SYNJ2BP-COX16, SYNRG, SYP, SYPL1, SYPL2, SYS1, SYS1-DBNDD2, SYT11, SYT14, SYT16, SYT5, SYT7, SYT9-AS1, SYTL1, SYTL2, SYTL3, SYVN1, SZRD1, SZT2, TAB1, TAB2, TAB3, TACC1, TACC3, TACO1,
TACR1, TADA1, TADA2A, TADA2B, TADA3, TAF1, TAF10, TAF11, TAF12, TAF13, TAF15, TAF1A, TAF1A-AS1, TAF1B, TAF1C, TAF1D, TAF2, TAF3, TAF4, TAF4B, TAF5, TAF5L, TAF5LP1, TAF6, TAF6L,
TAF7, TAF8, TAF9, TAF9B, TAFA2, TAFA5, TAFAZZIN, TAGAP, TAGAP-AS1, TAGLN2, TAGLN3, TAMM41, TANC1, TANGO2, TANGO6, TANK, TAOK1, TAOK2, TAOK3, TAP1, TAP2, TAPBP, TAPBPL, TAPT1, TAPT1-AS1,
TARBP1, TARBP2, TARS1, TARS2, TARS3, TAS1R1, TASOR, TASOR2, TASP1, TAT-AS1, TATDN1, TATDN2, TATDN3, TAX1BP1, TAX1BP1-AS1, TAX1BP3, TBC1D1, TBC1D10A, TBC1D10B, TBC1D10C, TBC1D13, TBC1D14, TBC1D15, TBC1D16, TBC1D17,
TBC1D19, TBC1D2, TBC1D20, TBC1D22A, TBC1D22B, TBC1D23, TBC1D24, TBC1D25, TBC1D2B, TBC1D30, TBC1D31, TBC1D32, TBC1D4, TBC1D5, TBC1D8, TBC1D8-AS1, TBC1D8B, TBC1D9, TBC1D9B, TBCA, TBCB, TBCC, TBCCD1, TBCD, TBCEL,
TBCK, TBILA, TBK1, TBKBP1, TBL1X, TBL1XR1, TBL2, TBL3, TBP, TBPL1, TBX1, TBX18, TBX20, TBX6, TBXAS1, TC2N, TCAF1, TCAF2, TCAIM, TCAM1P, TCEA1, TCEA2, TCEAL1, TCEAL3, TCEAL4,
TCEAL8, TCEAL9, TCEANC2, TCERG1, TCF12, TCF19, TCF24, TCF25, TCF3, TCF4, TCF7, TCF7L2, TCFL5, TCHP, TCIRG1, TCN2, TCOF1, TCP1, TCP11, TCP11L1, TCP11L2, TCTA, TCTN1, TCTN2, TCTN3,
TDG, TDP1, TDP2, TDRD3, TDRD7, TDRKH, TDRKH-AS1, TEAD1, TEAD3, TEC, TECPR1, TECPR2, TECR, TEDC1, TEDC2, TEF, TEFM, TEKT2, TELO2, Telomerase-vert, TEN1, TEN1-CDK3, TENM3, TENT2, TENT4A,
TENT4B, TENT5A, TENT5C, TENT5C-DT, TEP1, TEPSIN, TERC, TERF1, TERF2, TERT, TES, TESC, TESK1, TESK2, TESMIN, TESPA1, TET1, TET2, TET3, TEX10, TEX14, TEX19, TEX2, TEX22, TEX261,
TEX264, TEX30, TEX38, TEX9, TFAM, TFAP2A, TFAP2E, TFAP2E-AS1, TFAP4, TFB1M, TFB2M, TFCP2, TFCP2L1, TFDP1, TFDP2, TFE3, TFEB, TFG, TFIP11, TFIP11-DT, TFPI, TFPT, TFR2, TFRC, TGDS,
TGFA, TGFB1, TGFB2, TGFB3, TGFBR1, TGFBR2, TGFBR3, TGIF1, TGIF2, TGIF2-RAB5IF, TGOLN2, TGS1, TH2LCRR, THADA, THAP1, THAP10, THAP11, THAP12, THAP2, THAP3, THAP4, THAP5, THAP6, THAP7, THAP7-AS1,
THAP8, THAP9, THAP9-AS1, THBS1, THBS3, THBS3-AS1, THBS4, THBS4-AS1, THEM4, THEM6, THEMIS, THEMIS2, THG1L, THNSL1, THOC1, THOC2, THOC3, THOC5, THOC6, THOC7, THOP1, THRA, THRAP3, THSD4, THTPA,
THUMPD1, THUMPD2, THUMPD3, THUMPD3-AS1, THYN1, TIA1, TIAL1, TIAM1, TIAM1-AS1, TIAM2, TICAM1, TICRR, TIFA, TIGAR, TIGD1, TIGD2, TIGD3, TIGD4, TIGD5, TIGD6, TIGD7, TIGIT, TIMM10, TIMM10B, TIMM13,
TIMM17A, TIMM17B, TIMM21, TIMM22, TIMM23, TIMM23B, TIMM29, TIMM44, TIMM50, TIMM8A, TIMM8B, TIMM9, TIMMDC1, TIMP2, TINF2, TIPARP, TIPE1, TIPE2, TIPIN, TIPRL, TIRAP, TJAP1, TJP3, TK1, TK2,
TKFC, TKT, TKTL1, TLCD1, TLCD3A, TLCD3B, TLCD4, TLCD4-RWDD3, TLCD5, TLDC2, TLE1, TLE1-DT, TLE2, TLE3, TLE4, TLE5, TLE6, TLK1, TLK2, TLL2, TLN1, TLN2, TLNRD1, TLR1, TLR3,
TLR5, TLR6, TLR7, TLR9, TLX2, TM2D1, TM2D2, TM2D3, TM4SF19-AS1, TM6SF1, TM7SF2, TM7SF3, TM9SF1, TM9SF2, TM9SF3, TM9SF4, TMA16, TMA7, TMA7B, TMBIM1, TMBIM4, TMBIM6, TMC4, TMC6, TMC7,
TMC8, TMCC1, TMCC1-DT, TMCC2, TMCC3, TMCO1, TMCO4, TMCO6, TMED1, TMED10, TMED2, TMED3, TMED4, TMED5, TMED7, TMED7-TICAM2, TMED8, TMED9, TMEFF1, TMEM101, TMEM102, TMEM106A, TMEM106B, TMEM106C, TMEM107,
TMEM109-DT, TMEM11, TMEM11-DT, TMEM115, TMEM116, TMEM117, TMEM120A, TMEM120B, TMEM121, TMEM123, TMEM123-DT, TMEM125, TMEM126A, TMEM126B, TMEM127, TMEM128, TMEM129, TMEM130, TMEM131, TMEM131L, TMEM132B, TMEM134, TMEM135, TMEM138, TMEM140,
TMEM141, TMEM143, TMEM144, TMEM145, TMEM147, TMEM147-AS1, TMEM14A, TMEM14B, TMEM14B-DT, TMEM14C, TMEM150A, TMEM154, TMEM158, TMEM160, TMEM161A, TMEM161B, TMEM161B-DT, TMEM163, TMEM164, TMEM165, TMEM167A, TMEM167B, TMEM167B-DT, TMEM168, TMEM169,
TMEM170A, TMEM170B, TMEM175, TMEM177, TMEM179B, TMEM18, TMEM18-DT, TMEM181, TMEM182, TMEM183A, TMEM184A, TMEM184B, TMEM185A, TMEM185B, TMEM186, TMEM187, TMEM191A, TMEM191C, TMEM192, TMEM198, TMEM198B, TMEM200A, TMEM201, TMEM203, TMEM205,
TMEM208, TMEM209, TMEM214, TMEM216, TMEM217, TMEM218, TMEM219, TMEM220, TMEM220-AS1, TMEM222, TMEM223, TMEM225B, TMEM229B, TMEM230, TMEM231, TMEM232, TMEM234, TMEM235, TMEM237, TMEM240, TMEM242, TMEM243, TMEM245, TMEM248, TMEM25,
TMEM250, TMEM253, TMEM254, TMEM255B, TMEM256, TMEM258, TMEM259, TMEM26, TMEM26-AS1, TMEM260, TMEM263, TMEM263-DT, TMEM266, TMEM267, TMEM268, TMEM272, TMEM278, TMEM30A-DT, TMEM33, TMEM35B, TMEM38A, TMEM38B, TMEM39A, TMEM39B, TMEM41A,
TMEM41B, TMEM42, TMEM43, TMEM44, TMEM45A, TMEM50A, TMEM50B, TMEM52, TMEM53, TMEM59, TMEM59L, TMEM60, TMEM62, TMEM63A, TMEM63B, TMEM63C, TMEM64, TMEM65, TMEM67, TMEM68, TMEM69, TMEM70, TMEM71, TMEM74, TMEM79,
TMEM82, TMEM86A, TMEM87A, TMEM87B, TMEM8B, TMEM9, TMEM91, TMEM94, TMEM97, TMEM9B, TMIGD2, TMLHE, TMOD2, TMOD3, TMPO, TMPO-AS1, TMPPE, TMSB10, TMSB15A, TMSB15B, TMSB4X, TMSB4XP4, TMT1A, TMT1B, TMTC2,
TMTC3, TMTC4, TMUB1, TMUB2, TMX1, TMX2, TMX2-CTNND1, TMX3, TMX4, TNFAIP1, TNFAIP3, TNFAIP8, TNFRSF10A, TNFRSF10A-DT, TNFRSF10C, TNFRSF10D, TNFRSF14, TNFRSF19, TNFRSF1A, TNFRSF1B, TNFRSF21, TNFSF10, TNFSF12, TNFSF12-TNFSF13, TNFSF13B,
TNFSF14, TNFSF4, TNFSF8, TNIK, TNIP1, TNIP2, TNIP3, TNK1, TNK2, TNKS, TNKS2-DT, TNNC2, TNNI2, TNNT1, TNPO1, TNPO2, TNPO3, TNRC6A, TNRC6B, TNRC6C, TNRC6C-AS1, TNS2, TNS2-AS1, TNS4, TOB1,
TOB1-AS1, TOB2, TOE1, TOGARAM1, TOLLIP, TOLLIP-DT, TOM1, TOM1L1, TOM1L2, TOMM20, TOMM20L, TOMM22, TOMM34, TOMM40, TOMM40L, TOMM5, TOMM6, TOMM7, TOMM70, TONSL, TOP1, TOP1MT, TOP2A, TOP2B, TOP3A,
TOP3B, TOP6BL, TOPBP1, TOPORS, TOR1A, TOR1AIP1, TOR1AIP2, TOR1B, TOR2A, TOR3A, TOX, TOX-DT, TOX2, TOX4, TP53, TP53BP1, TP53BP2, TP53I11, TP53I13, TP53I3, TP53INP1, TP53INP2, TP53RK, TP53TG1, TP53TG5,
TPCN1, TPD52, TPD52L1, TPD52L2, TPGS1, TPGS2, TPH2, TPI1, TPI1P2, TPK1, TPM1, TPM2, TPM3, TPM3P9, TPM4, TPMT, TPP1, TPP2, TPR, TPRA1, TPRG1L, TPRKB, TPRN, TPSP2, TPST1,
TPST2, TPT1, TPTE2-AS1, TPTEP1, TPX2, TRA2A, TRA2B, TRABD, TRABD-AS1, TRABD2B, TRADD, TRAF1, TRAF2, TRAF3IP2, TRAF3IP2-AS1, TRAF3IP3, TRAF4, TRAF5, TRAF6, TRAF7, TRAFD1, TRAIP, TRAJ19, TRAJ20, TRAJ25,
TRAJ26, TRAJ27, TRAJ28, TRAJ29, TRAJ32, TRAJ33, TRAJ34, TRAJ41, TRAJ42, TRAJ48, TRAJ49, TRAJ53, TRAJ54, TRAJ58, TRAJ60, TRAJ61, TRAK1, TRAK2, TRAM1, TRAM1L1, TRAM2, TRAM2-AS1, TRANK1, TRAP1, TRAPPC1,
TRAPPC10, TRAPPC11, TRAPPC13, TRAPPC14, TRAPPC2, TRAPPC2B, TRAPPC2L, TRAPPC3, TRAPPC4, TRAPPC5, TRAPPC6A, TRAPPC6B, TRAPPC8, TRAPPC9, TRAT1, TRAV12-1, TRAV12-3, TRAV13-1, TRAV13-2, TRAV14DV4, TRAV17, TRAV18, TRAV19, TRAV20, TRAV21,
TRAV22, TRAV25, TRAV29DV5, TRAV3, TRAV30, TRAV35, TRAV38-1, TRAV38-2DV8, TRAV40, TRAV41, TRAV5, TRAV6, TRAV8-1, TRAV8-2, TRAV8-3, TRAV8-4, TRAV8-6, TRBC2, TRBD1, TRBJ1-1, TRBJ1-2, TRBJ1-3, TRBJ1-4, TRBJ1-5, TRBJ1-6,
TRBJ2-6, TRBJ2-7, TRBV13, TRBV2, TRBV21-1, TRBV23-1, TRBV27, TRBV28, TRBV29-1, TRBV3-1, TRBV30, TRBV5-1, TRBV5-4, TRBV6-5, TRBV7-2, TRBV8-1, TRCR1, TRD-AS1, TRDD2, TRDMT1, TRDV1, TREML2, TRERF1, TREX1, TREX2,
TRG-AS1, TRGJP, TRGV1, TRGV2, TRGV3, TRGV4, TRGV5, TRGV5P, TRGV7, TRGV8, TRIAP1, TRIB1, TRIB2, TRIB3, TRIL, TRIM11, TRIM13, TRIM14, TRIM16, TRIM16L, TRIM2, TRIM21, TRIM22, TRIM23, TRIM24,
TRIM25, TRIM26, TRIM27, TRIM28, TRIM3, TRIM32, TRIM33, TRIM34, TRIM35, TRIM36, TRIM37, TRIM38, TRIM39, TRIM4, TRIM41, TRIM44, TRIM45, TRIM46, TRIM47, TRIM5, TRIM56, TRIM58, TRIM59, TRIM59-IFT80, TRIM6,
TRIM6-TRIM34, TRIM61, TRIM62, TRIM65, TRIM67, TRIM68, TRIM69, TRIM7, TRIM8, TRIM9, TRIO, TRIOBP, TRIP10, TRIP11, TRIP12, TRIP13, TRIP4, TRIP6, TRIQK, TRIR, TRIT1, TRMO, TRMT1, TRMT10A, TRMT10B,
TRMT10C, TRMT11, TRMT112, TRMT13, TRMT1L, TRMT2A, TRMT2B, TRMT44, TRMT5, TRMT6, TRMT61A, TRMT61B, TRMU, TRNAU1AP, TRNT1, TRO, TROAP, TRPC1, TRPC3, TRPC4AP, TRPM2, TRPM7, TRPM8, TRPS1, TRPT1,
TRPV2, TRPV3, TRRAP, TRUB1, TRUB2, TSC1, TSC2, TSC22D1, TSC22D1-AS1, TSC22D2, TSC22D3, TSC22D4, TSEN15, TSEN2, TSEN34, TSEN54, TSFM, TSG101, TSGA10, TSHR, TSHZ1, TSKU, TSKU-AS1, TSLIG1, TSLIG2,
TSLIG3B, TSLIG3C, TSLP, TSN, TSNARE1, TSNAX, TSNAX-DISC1, TSNAX-DT, TSNAXIP1, TSPAN10, TSPAN11, TSPAN12, TSPAN13, TSPAN14, TSPAN15, TSPAN17, TSPAN19, TSPAN2, TSPAN3, TSPAN31, TSPAN33, TSPAN4, TSPAN5, TSPAN7, TSPAN9,
TSPEAR-AS1, TSPYL1, TSPYL2, TSPYL4, TSPYL5, TSR1, TSR2, TSR3, TSSC4, TSSK3, TSSK4, TSSK6, TST, TSTD1, TSTD2, TSTD3, TTBK1, TTBK2, TTC1, TTC12, TTC12-DT, TTC13, TTC16, TTC17, TTC19,
TTC21A, TTC21B, TTC22, TTC23, TTC23L, TTC23L-AS1, TTC24, TTC27, TTC28, TTC28-AS1, TTC29, TTC3, TTC31, TTC32, TTC33, TTC36-AS1, TTC38, TTC39A, TTC39B, TTC39C, TTC39C-AS1, TTC4, TTC41P, TTC5, TTC7A,
TTC8, TTC9, TTC9-DT, TTC9B, TTC9C, TTF1, TTF2, TTI1, TTI2, TTK, TTL, TTLL1, TTLL11, TTLL12, TTLL13, TTLL3, TTLL4, TTLL5, TTLL6, TTLL7, TTLL9, TTPAL, TTYH1, TTYH2, TTYH3,
TUBA1A, TUBA1B, TUBA1C, TUBA4A, TUBA8, TUBB, TUBB2A, TUBB3, TUBB4A, TUBB4B, TUBB6, TUBB8P1, TUBD1, TUBE1, TUBG1, TUBG2, TUBGCP2, TUBGCP3, TUBGCP4, TUBGCP5, TUBGCP6, TUFM, TUFT1, TULP3, TULP4,
TUSC2, TUSC3, TUT1, TUT4, TUT7, TVP23B, TVP23C, TVP23C-CDRT4, TWF1, TWF2, TWF2-DT, TWNK, TWSG1, TWSG1-DT, TXLNA, TXLNB, TXLNG, TXN, TXN2, TXNDC11, TXNDC12, TXNDC15, TXNDC16, TXNDC17, TXNDC5,
TXNDC9, TXNIP, TXNL1, TXNL4A, TXNL4B, TXNRD1, TXNRD2, TXNRD3, TYK2, TYMS, TYRO3, TYSND1, TYW1, TYW1B, TYW2, TYW3, TYW5, TZMP1, U2AF1, U2AF1L4, U2AF2, U2SURP, U2SURP-AS1, U47924.2, UACA,
UAP1, UAP1L1, UBA1, UBA2, UBA3, UBA5, UBA52, UBA6, UBA6-DT, UBA7, UBAC1, UBAC2, UBAC2-AS1, UBALD1, UBALD2, UBAP1, UBAP2, UBAP2L, UBASH3A, UBB, UBC, UBE2A, UBE2B, UBE2C, UBE2D1,
UBE2D2, UBE2D3, UBE2D4, UBE2E1, UBE2E2, UBE2E2-DT, UBE2E3, UBE2F, UBE2F-SCLY, UBE2G1, UBE2G2, UBE2H, UBE2I, UBE2J1, UBE2J2, UBE2L5, UBE2L6, UBE2M, UBE2N, UBE2O, UBE2Q1, UBE2Q2, UBE2Q2P1, UBE2Q2P13, UBE2R2,
UBE2S, UBE2T, UBE2V1, UBE2V1P4, UBE2V2, UBE2W, UBE2Z, UBE3A, UBE3B, UBE3C, UBE3D, UBE4A, UBE4B, UBFD1, UBIAD1, UBL4A, UBL5, UBL7, UBL7-DT, UBLCP1, UBN1, UBN2, UBOX5, UBP1, UBQLN1,
UBQLN1-AS1, UBQLN2, UBQLN4, UBR1, UBR2, UBR3, UBR4, UBR5, UBR7, UBTD1, UBTD2, UBTF, UBXN1, UBXN11, UBXN2A, UBXN2B, UBXN4, UBXN6, UBXN7, UBXN8, UCHL3, UCHL5, UCK1, UCK2, UCKL1,
UCP2, UEVLD, UFC1, UFD1, UFD1-AS1, UFL1, UFM1, UFSP1, UFSP2, UGCG, UGDH, UGDH-AS1, UGGT1, UGP2, UGT3A2, UGT8, UHMK1, UHRF1, UHRF2, UIMC1, ULBP1, ULBP2, ULK1, ULK2, ULK3,
ULK4, UMAD1, UMODL1, UMODL1-AS1, UMPS, UNC119, UNC119B, UNC13A, UNC13B, UNC13D, UNC45A, UNC50, UNC5A, UNC5B, UNC79, UNG, UNK, UNKL, UNKL-AS1, UPB1, UPF1, UPF2, UPF3A, UPF3B, UPK2,
UPP2, UPRT, UQCC1, UQCC2, UQCC3, UQCC4, UQCC5, UQCC6, UQCR10, UQCR11, UQCRB, UQCRB-AS1, UQCRC1, UQCRC2, UQCRFS1-DT, UQCRH, UQCRQ, URB1, URB2, URGCP, URGCP-MRPS24, URI1, URM1, UROD, UROS,
USB1, USE1, USF1, USF2, USF3, USH1G, USHBP1, USO1, USP1, USP10, USP11, USP12, USP13, USP14, USP15, USP16, USP18, USP19, USP2, USP2-AS1, USP20, USP21, USP22, USP24, USP25,
USP27X, USP27X-DT, USP28, USP3, USP3-AS1, USP30, USP31, USP32, USP33, USP34, USP34-DT, USP35, USP36, USP37, USP38, USP38-DT, USP39, USP4, USP40, USP42, USP43, USP44, USP45, USP46, USP47,
USP48, USP49, USP5, USP51, USP53, USP54, USP6NL, USP6NL-AS1, USP7, USP7-AS1, USP8, USP9X, USPL1, UST, UTP11, UTP14A, UTP15, UTP18, UTP20, UTP23, UTP25, UTP3, UTP4, UTP6, UTRN,
UTS2B, UVRAG, UVSSA, UXS1, UXT, UXT-AS1, VAC14, VAMP1, VAMP2, VAMP3, VAMP4, VAMP5, VAMP7, VAMP8, VANGL1, VANGL2, VAPA, VAPB, VARS1, VARS2, VASH1, VASH2, VASN, VASP, VAT1,
VAV1, VAV2, VAV3, VAV3-AS1, VBP1, VCAN, VCF1, VCF2, VCL, VCP, VCPIP1, VCPKMT, VDAC1, VDAC2, VDAC3, VDR, VEGFA, VEGFB, VEZF1, VEZT, VGF, VGLL3, VGLL4, VHL, VILL,
VIM, VIM-AS1, VIPAS39, VIPR1, VIPR2, VIRMA, VIRMA-DT, VKORC1, VKORC1L1, VMA12, VMA21, VMA22, VMAC, VMP1, VNN2, VOPP1, VPS11, VPS13A, VPS13A-AS1, VPS13B, VPS13B-DT, VPS13C, VPS13D, VPS16, VPS18,
VPS25, VPS26A, VPS26B, VPS26C, VPS28, VPS29, VPS33A, VPS33B, VPS33B-DT, VPS35, VPS35L, VPS36, VPS37A, VPS37B, VPS37C, VPS37D, VPS39, VPS41, VPS45, VPS4A, VPS4B, VPS50, VPS51, VPS52, VPS53,
VPS54, VPS72, VPS8, VPS9D1, VPS9D1-AS1, VRK1, VRK2, VRK3, VRTN, VSIG10, VSIR, VSTM4, VTA1, VTI1A, VTI1B, VTN, VTRNA1-1, VWA1, VWA3B, VWA5A, VWA5B2, VWA8, VWA8-AS1, VWC2L, VWCE,
VWDE, WAC, WAPL, WAPL-DT, WARS1, WARS2, WARS2-AS1, WAS, WASF1, WASF2, WASHC2A, WASHC2C, WASHC2FP, WASHC3, WASHC4, WASHC5, WASL, WASL-DT, WBP1, WBP11, WBP2, WBP2NL, WBP4, WDCP, WDFY1,
WDFY2, WDFY3, WDFY3-AS2, WDHD1, WDPCP, WDR1, WDR11, WDR11-DT, WDR12, WDR13, WDR17, WDR18, WDR19, WDR20, WDR24, WDR25, WDR26, WDR27, WDR3, WDR31, WDR33, WDR35, WDR35-DT, WDR36, WDR37,
WDR38, WDR4, WDR41, WDR43, WDR44, WDR45, WDR45B, WDR46, WDR47, WDR48, WDR5, WDR53, WDR54, WDR55, WDR59, WDR5B, WDR5B-DT, WDR6, WDR62, WDR7, WDR70, WDR73, WDR74, WDR75, WDR76,
WDR77, WDR81, WDR82, WDR83, WDR83OS, WDR87, WDR89, WDR90, WDR91, WDR93, WDSUB1, WDTC1, WEE1, WEE2-AS1, WFDC3, WFS1, WHR1, WHRN, WHSC1L2P, WIF1, WIPF1, WIPF2, WIPI1, WIPI2, WIZ,
WNK1, WNT1, WNT10A, WNT2B, WNT5A, WNT5A-AS1, WNT5B, WNT7A, WRAP53, WRAP73, WRN, WRNIP1, WSB1, WSB2, WT1-AS, WTAP, WWC2, WWC2-AS2, WWC3, WWOX, WWP1, WWP1-AS1, WWP2, WWTR1, WWTR1-AS1,
XAB2, XAF1, XBP1, XIAP, XIRP2, XIST, XK, XKR5, XKR6, XKR9, XKRX, XNDC1N, XPA, XPC, XPNPEP1, XPNPEP2, XPNPEP3, XPO1, XPO4, XPO5, XPO6, XPO7, XPOT, XPR1, XRCC1,
XRCC2, XRCC3, XRCC4, XRCC5, XRCC6, XRN1, XRN2, XRRA1, XTBD1, XXYLT1, XXYLT1-AS2, XYLB, XYLT1, XYLT2, YAE1, YAE1-DT, YAF2, YAP1, YAP1-DT, YARS1, YARS2, YBEY, YBX1, YBX2, YBX3,
YDJC, YEATS2, YEATS4, YES1, YIF1A, YIF1B, YIPF1, YIPF2, YIPF3, YIPF4, YIPF5, YIPF6, YIPF7, YJU2, YJU2B, YKT6, YLPM1, YME1L1, YOD1, YPEL1, YPEL2, YPEL3, YPEL3-DT, YPEL4, YPEL5,
YRDC, YTHDC1, YTHDC2, YTHDF1, YTHDF2, YTHDF3, YWHAB, YWHAE, YWHAG, YWHAH, YWHAQ, YWHAZ, YY1, YY1AP1, Y_RNA, Z82244.2, Z93241.1, Z93930.2, Z94721.1, Z95114.4, Z97653.1, Z98752.4, Z98884.1, Z99572.1, Z99774.1,
ZACN, ZAP70, ZAR1L, ZBBX, ZBED1, ZBED11, ZBED3, ZBED3-AS1, ZBED4, ZBED5, ZBED5-AS1, ZBED6, ZBED8, ZBED8L, ZBP1, ZBTB1, ZBTB10, ZBTB11, ZBTB11-AS1, ZBTB12, ZBTB14, ZBTB16, ZBTB17, ZBTB18, ZBTB2,
ZBTB20, ZBTB20-AS4, ZBTB21, ZBTB22, ZBTB24, ZBTB25, ZBTB26, ZBTB3, ZBTB33, ZBTB34, ZBTB35, ZBTB37, ZBTB38, ZBTB39, ZBTB4, ZBTB40, ZBTB41, ZBTB43, ZBTB44, ZBTB44-DT, ZBTB45, ZBTB48, ZBTB49, ZBTB5, ZBTB6,
ZBTB7A, ZBTB9, ZC2HC1A, ZC2HC1C, ZC3H10, ZC3H11A, ZC3H12A, ZC3H12C, ZC3H12D, ZC3H13, ZC3H14, ZC3H15, ZC3H18, ZC3H3, ZC3H4, ZC3H6, ZC3H7A, ZC3H7B, ZC3H8, ZC3HAV1, ZC3HAV1L, ZC3HC1, ZC4H2, ZCCHC10, ZCCHC14,
ZCCHC17, ZCCHC18, ZCCHC2, ZCCHC24, ZCCHC4, ZCCHC7, ZCCHC8, ZCCHC9, ZCRB1, ZCWPW1, ZCWPW2, ZDHHC1, ZDHHC12, ZDHHC13, ZDHHC14, ZDHHC15, ZDHHC16, ZDHHC17, ZDHHC18, ZDHHC2, ZDHHC20, ZDHHC20P1, ZDHHC21, ZDHHC23, ZDHHC24,
ZDHHC3, ZDHHC4, ZDHHC5, ZDHHC6, ZDHHC7, ZDHHC8, ZDHHC8BP, ZDHHC9, ZEB1, ZEB1-AS1, ZEB2, ZEB2-AS1, ZER1, ZFAND1, ZFAND2A, ZFAND2A-DT, ZFAND2B, ZFAND3, ZFAND3-DT, ZFAND4, ZFAND5, ZFAND6, ZFAS1, ZFAT, ZFC3H1,
ZFHX2, ZFHX3, ZFHX3-AS1, ZFP1, ZFP2, ZFP28, ZFP28-DT, ZFP3, ZFP3-DT, ZFP30, ZFP36, ZFP36L1, ZFP36L2, ZFP37, ZFP41, ZFP62, ZFP64, ZFP69, ZFP69B, ZFP82, ZFP90, ZFP91, ZFPL1, ZFPM1, ZFPM2,
ZFR, ZFTA, ZFTRAF1, ZFX, ZFX-AS1, ZFYVE1, ZFYVE16, ZFYVE19, ZFYVE21, ZFYVE26, ZFYVE27, ZFYVE28, ZFYVE9, ZGPAT, ZGRF1, ZHX1, ZHX1-C8orf76, ZHX2, ZHX3, ZIC2, ZIK1, ZKSCAN1, ZKSCAN2, ZKSCAN2-DT, ZKSCAN3,
ZKSCAN4, ZKSCAN5, ZKSCAN7, ZKSCAN8, ZMAT1, ZMAT2, ZMAT3, ZMAT5, ZMIZ1, ZMIZ1-AS1, ZMIZ2, ZMPSTE24, ZMYM1, ZMYM2, ZMYM3, ZMYM4, ZMYM5, ZMYM6, ZMYND10, ZMYND11, ZMYND12, ZMYND15, ZMYND19, ZMYND8, ZNF10,
ZNF101, ZNF106, ZNF107, ZNF112, ZNF114, ZNF12, ZNF121, ZNF132, ZNF133, ZNF134, ZNF135, ZNF136, ZNF138, ZNF14, ZNF140, ZNF141, ZNF142, ZNF143, ZNF143-AS1, ZNF146, ZNF148, ZNF154, ZNF155, ZNF16, ZNF160,
ZNF165, ZNF169, ZNF17, ZNF174, ZNF175, ZNF177, ZNF18, ZNF180, ZNF181, ZNF182, ZNF184, ZNF185, ZNF189, ZNF19, ZNF195, ZNF2, ZNF20, ZNF200, ZNF202, ZNF207, ZNF211, ZNF212, ZNF213, ZNF213-AS1, ZNF217,
ZNF219, ZNF22-AS1, ZNF221, ZNF222, ZNF223, ZNF224, ZNF225, ZNF225-AS1, ZNF226, ZNF227, ZNF229, ZNF23, ZNF230, ZNF230-DT, ZNF232, ZNF232-AS1, ZNF233, ZNF234, ZNF235, ZNF236, ZNF236-DT, ZNF239, ZNF24, ZNF248, ZNF25,
ZNF25-DT, ZNF250, ZNF251, ZNF252P, ZNF252P-AS1, ZNF253, ZNF254, ZNF256, ZNF257, ZNF26, ZNF260, ZNF263, ZNF264, ZNF266, ZNF267, ZNF268, ZNF271P, ZNF273, ZNF274, ZNF276, ZNF277, ZNF28, ZNF280B, ZNF280C, ZNF280D,
ZNF281, ZNF282, ZNF283, ZNF284, ZNF285, ZNF286A, ZNF286B, ZNF287, ZNF292, ZNF3, ZNF30, ZNF302, ZNF304, ZNF316, ZNF317, ZNF318, ZNF319, ZNF32, ZNF320, ZNF321P, ZNF322, ZNF324, ZNF324B, ZNF326, ZNF329,
ZNF331, ZNF333, ZNF334, ZNF335, ZNF337, ZNF337-AS1, ZNF33A, ZNF33B, ZNF34, ZNF341, ZNF341-AS1, ZNF343, ZNF345, ZNF346, ZNF347, ZNF35, ZNF350, ZNF354A, ZNF354B, ZNF354C, ZNF358, ZNF362, ZNF365, ZNF367, ZNF37A,
ZNF37BP, ZNF382, ZNF383, ZNF384, ZNF385A, ZNF385C, ZNF385D, ZNF391, ZNF394, ZNF395, ZNF396, ZNF397, ZNF398, ZNF407, ZNF407-AS1, ZNF408, ZNF41, ZNF410, ZNF414, ZNF416, ZNF417, ZNF418, ZNF419, ZNF420, ZNF425,
ZNF426, ZNF426-DT, ZNF428, ZNF429, ZNF43, ZNF430, ZNF431, ZNF432, ZNF433, ZNF433-AS1, ZNF436-AS1, ZNF438, ZNF439, ZNF44, ZNF440, ZNF441, ZNF442, ZNF443, ZNF444, ZNF445, ZNF446, ZNF449, ZNF45, ZNF451, ZNF460,
ZNF460-AS1, ZNF461, ZNF462, ZNF467, ZNF468, ZNF470, ZNF470-DT, ZNF471, ZNF473, ZNF473-AS1, ZNF48, ZNF480, ZNF483, ZNF484, ZNF485, ZNF486, ZNF487, ZNF488, ZNF490, ZNF491, ZNF492, ZNF493, ZNF496, ZNF497, ZNF500,
ZNF501, ZNF502, ZNF506, ZNF507, ZNF510, ZNF511, ZNF511-PRAP1, ZNF512, ZNF512B, ZNF513, ZNF514, ZNF516, ZNF516-AS1, ZNF516-DT, ZNF517, ZNF518A, ZNF518B, ZNF519, ZNF521, ZNF524, ZNF525, ZNF526, ZNF527, ZNF528, ZNF528-AS1,
ZNF529, ZNF529-AS1, ZNF530, ZNF540, ZNF542P, ZNF543, ZNF544, ZNF546, ZNF547, ZNF548, ZNF549, ZNF550, ZNF551, ZNF554, ZNF555, ZNF557, ZNF558, ZNF559, ZNF559-ZNF177, ZNF561, ZNF561-AS1, ZNF562, ZNF563, ZNF564, ZNF565,
ZNF566, ZNF566-AS1, ZNF567, ZNF568, ZNF569, ZNF56P, ZNF57, ZNF570, ZNF571, ZNF571-AS1, ZNF572, ZNF573, ZNF574, ZNF575, ZNF576, ZNF577, ZNF578, ZNF579, ZNF580, ZNF581, ZNF582, ZNF582-DT, ZNF583, ZNF584, ZNF585A,
ZNF585B, ZNF586, ZNF587, ZNF587B, ZNF589, ZNF592, ZNF593, ZNF594, ZNF594-DT, ZNF595, ZNF596, ZNF597, ZNF598, ZNF599, ZNF600, ZNF605, ZNF606, ZNF606-AS1, ZNF607, ZNF608, ZNF609, ZNF610, ZNF611, ZNF613, ZNF614,
ZNF615, ZNF616, ZNF618, ZNF619, ZNF620, ZNF621, ZNF622, ZNF623, ZNF624, ZNF625, ZNF626, ZNF627, ZNF628, ZNF629, ZNF630, ZNF638, ZNF639, ZNF641, ZNF644, ZNF646, ZNF649, ZNF649-AS1, ZNF652, ZNF652-AS1, ZNF653,
ZNF654, ZNF655, ZNF658, ZNF66, ZNF660, ZNF662, ZNF664, ZNF665, ZNF667, ZNF667-AS1, ZNF668, ZNF669, ZNF670, ZNF670-ZNF695, ZNF671, ZNF672, ZNF674, ZNF675, ZNF677, ZNF680, ZNF681, ZNF682, ZNF684, ZNF687, ZNF687-AS1,
ZNF688, ZNF689, ZNF69, ZNF691, ZNF691-DT, ZNF692, ZNF692-DT, ZNF695, ZNF696, ZNF697, ZNF699, ZNF7, ZNF70, ZNF700, ZNF701, ZNF702P, ZNF703, ZNF704, ZNF706, ZNF708, ZNF709, ZNF71, ZNF710, ZNF711, ZNF713,
ZNF714, ZNF717, ZNF718, ZNF721, ZNF724, ZNF726, ZNF736, ZNF737, ZNF738, ZNF74, ZNF740, ZNF746, ZNF747, ZNF747-DT, ZNF749, ZNF75A, ZNF75D, ZNF76, ZNF761, ZNF763, ZNF764, ZNF765, ZNF766, ZNF767P, ZNF768,
ZNF77, ZNF770, ZNF771, ZNF772, ZNF773, ZNF774, ZNF775, ZNF776, ZNF778, ZNF778-DT, ZNF780A, ZNF780B, ZNF781, ZNF782, ZNF784, ZNF785, ZNF786, ZNF787, ZNF789, ZNF79, ZNF790, ZNF790-AS1, ZNF791, ZNF792, ZNF793,
ZNF793-AS1, ZNF799, ZNF8, ZNF8-DT, ZNF8-ERVK3-1, ZNF800, ZNF805, ZNF808, ZNF81, ZNF813, ZNF814, ZNF816, ZNF816-ZNF321P, ZNF818P, ZNF821, ZNF823, ZNF826P, ZNF827, ZNF829, ZNF83, ZNF830, ZNF833P, ZNF835, ZNF836, ZNF837,
ZNF839, ZNF84, ZNF84-DT, ZNF841, ZNF843, ZNF844, ZNF845, ZNF85, ZNF850, ZNF850-DT, ZNF852, ZNF853, ZNF860, ZNF862, ZNF865, ZNF875, ZNF876P, ZNF878, ZNF879, ZNF880, ZNF888, ZNF890P, ZNF891, ZNF892, ZNF91,
ZNF92, ZNF93, ZNFX1, ZNG1A, ZNG1B, ZNG1E, ZNHIT1, ZNHIT2, ZNHIT3, ZNHIT6, ZNRF1, ZNRF2, ZNRF3, ZP1, ZP3, ZPBP, ZPR1, ZRANB2, ZRANB2-DT, ZRANB3, ZRSR2, ZSCAN1, ZSCAN10, ZSCAN12, ZSCAN16,
ZSCAN16-AS1, ZSCAN18, ZSCAN2, ZSCAN20, ZSCAN21, ZSCAN22, ZSCAN23, ZSCAN25, ZSCAN26, ZSCAN29, ZSCAN30, ZSCAN31, ZSCAN32, ZSCAN5A, ZSCAN5A-AS1, ZSCAN9, ZSWIM1, ZSWIM2, ZSWIM3, ZSWIM4, ZSWIM5, ZSWIM6, ZSWIM7, ZSWIM8, ZSWIM9,
ZUP1, ZW10, ZWILCH, ZWINT, ZXDC, ZYG11A, ZYG11B, ZYX, ZZEF1, ZZZ3
